Gene set: PCK2
Species: Homo sapiens
Database: Enrichr library BioPlex 2017
Set type: proteins that physically interact with the named protein or belong to its complex
Resource: http://bioplex.hms.harvard.edu/

Genes (21):
BPIFB1, BPIFA1, ZMYM2, RCOR3, DMBT1, AHNAK, GAP43, IGHA2, IGHA1, SUFU, ZMYM3, PIGR, NDUFS6, ZG16B, PAG1, PCK1, ZMYM4, AHNAK2, LACRT, MUC5B, ALAS1
